# GO2000778 positive regulation of interleukin 6 secretion

Organism: Mus musculus
Source: miEAA, miRWalk GO mature

microRNAs (2):
mmu-miR-223-3p, mmu-miR-362-5p
